Pteropus poliocephalus: curated Gene Ontology annotations
Source: UniProt-GOA
Evidence codes: ISS sequence or structural similarity

cytoplasm (cellular component, GO:0005737)
- CRYAA (Alpha-crystallin A chain): located in, ISS

nucleus (cellular component, GO:0005634)
- CRYAA: located in, ISS
